# Hematopoietic K-562 BTO:0000664 P001742-1

Organism: Homo sapiens
Source: Enrichr library ProteomicsDB 2020
Set type: proteins with high abundance in a cell line or tissue by mass spectrometry
Resource: https://www.proteomicsdb.org/

Genes (302):
ABCF1, ABHD14B, ABHD5, ACOT13, ACYP1, ADAT1, ADH6, AHDC1, AK2, AK6, ALDH1A2, ANK1, ANP32A, ANP32B, ANP32E, ANTXR2, AP2S1, AP5B1, APRT, ARHGAP39, ARL1, ARL15, ARL2, ARMC7, ASNS,
ATP10D, ATP7A, BAG6, BAP1, BARD1, BCCIP, BCOR, BLVRA, BLVRB, CA8, CACYBP, CALB1, CAND2, CAPZA1, CASZ1, CBFA2T2, CCNL2, CDAN1, CDC45, CENPF, CENPS, CHML, CHURC1, CKAP5, CKB,
CLEC3B, CLIC1, CLIC2, CLNS1A, CLTC, CLTCL1, CMBL, COPZ1, CRADD, CREG1, CRKL, CRYAB, CSPP1, CTU1, CUTA, CYCS, DHRS11, DNAJA1, DNAJC6, DOLPP1, DUT, ECI1, EIF1, EIF1B, EIF5A,
EMP3, EPB41, EPC1, ETF1, EVI5, EXOC6, FAAP100, FBXO11, FBXO9, FCER1G, FHIP1A, FLCN, FNTB, FPGT, FSCN1, FUNDC1, GAPVD1, GART, GLUL, GMPS, GNA12, GNB1L, GSTO1, GTF2IRD1, GTSF1,
GUK1, HAT1, HBA2, HEBP2, HIGD1A, HIGD2A, HMBS, HMGB2, HSP90AA1, HSP90AB1, HSP90AB2P, HSP90AB4P, HSPBP1, IGFBP2, IPO11, IPO7, ISYNA1, ITGB8, KDELR1, KDELR2, KDM6A, KIAA0513, KPNB1, LARP6, LATS1,
LETM1, LMTK2, LRPPRC, LRRC59, LSM1, LSM3, LTN1, LYPLAL1, LYRM7, LYST, MAGEC1, MANSC1, MAP1A, MAPRE1, MDH2, MIMS2, MPC1, MPC2, MPDU1, MPP1, MPV17L2, MTCH2, MTHFR, MTPN, NAA25,
NAA50, NAPG, NARF, NDEL1, NEB, NRDC, NSUN6, NUDCD2, NUDT21, NUDT4, NUP214, NUP43, OAT, OIP5, OLA1, OTUD5, OXNAD1, PAICS, PARG, PARK7, PCMT1, PDCD2, PDCD6, PDCD6IP, PFDN5,
PGD, PHF12, PHF21A, PICALM, PITHD1, PKLR, PLCD1, PLXNA2, POLI, POLR1H, PPIH, PPM1F, PPT2, PRAME, PRDX6, PRKAG1, PRMT3, PSMD5, PSMF1, PSMG3, PTGES3, PTRH2, PXMP2, PXMP4, RAB10,
RAB27A, RAB39A, RAB40C, RAB7A, RABIF, RAN, RANBP1, RBM23, RBM38, RDH13, REEP6, REST, RGL2, RHOG, RILP, RNF123, RNF5, RTN3, SAR1A, SAR1B, SARS1, SBDS, SBNO1, SDF2L1, SERPINB6,
SESN2, SET, SIK2, SIRAL2, SKA1, SLC1A5, SLC25A17, SLC25A21, SLIRP, SNAP29, SNCG, SND1, SNX14, SNX3, SOD1, SPRYD3, SPTA1, SRM, SSBP1, SSR4, STARD13, STAT5A, STAT5B, STIP1, STMN1,
STMN2, SUGT1, SYNGR2, TAB3, TALDO1, TARS1, TBCA, TBPL1, TBX3, TIMM17A, TIMM17B, TIMM23, TIMM50, TK1, TMEM164, TMEM33, TNPO3, TNRC18, TNRC6C, TPCN1, TRAPPC6A, TRERF1, TSN, TTC21B, TTC27,
TTC4, TXNL4B, UBAC1, UBE2A, UBE2J2, UBE2K, UBE2L3, UBE2M, UBR3, UBR4, UFC1, UROD, USO1, USP40, VARS1, VPS35, WNK4, XPO1, XPO5, XPO7, XPOT, YARS1, YOD1, YRDC, YWHAG,
ZBTB2, ZW10
